# Familial aortic dissection ORPHA:229

Organism: Homo sapiens
Source: Enrichr library Orphanet Augmented 2021
Set type: genes associated with a disease
Resource: http://www.orphadata.org/

Genes (101):
ABCA6, ABCA9, ABCC9, ACACB, ACTA2, ADCY4, ADH1B, AMY2B, ARHGEF15, ASPA, ASPN, C1QA, C1QB, C1QC, C1QTNF7, C7, CCL14, CCL19, CCL21, CD163, CD209, CD34, CD93, CFLAR, CIITA,
CRISPLD2, CSF1R, DAPK2, DCN, DIPK2B, DPT, EMCN, ENTPD1, F13A1, FGD2, FGL2, FHL5, FOLR2, GABPB2, GBP4, GGT5, GGTA1P, GIMAP4, GIMAP5, GIMAP8, GPR34, HBB, IGF1, IGHA1, IGHA2,
IGHG1, IGHG2, IGKC, IGLC1, IGLC2, IGLC3, INMT, IRAG1, ITIH5, KCNMB1, LILRB5, LYVE1, MGP, MPEG1, MRC1, MROH7, MS4A2, MS4A6A, MS4A7, MYH11, N4BP2L2, NOTCH4, NPIPB4, OGN, OLFML1,
OMD, P2RY14, PCSK7, PECAM1, PGM5, PLN, PLVAP, PLXDC1, PODN, PPP1R12B, PRELP, RAMP3, SCN7A, SELP, SHE, SIGLEC1, SPARCL1, STAB1, STEAP4, SYNPO2, TPSB2, VSIG4, VWF, WFDC1, XAF1,
ZNF506
